ZNF12 (zinc finger protein 12)
Homo sapiens, ChEA3 tissue library, lymphatic

Content: genes co-expressed with the factor in samples of this tissue

Co-expressed genes (300):
ZFP62, SF3B1, ZC3H11A, ZNF84, SP3, ZNF510, CCNT2, POLI, PRP4K, ZNF780B, EIF4B, ICE2, TTC14, PPP4R3A, RP11-632K20.7, FNTA, ESCO1, ZNF441, PPP4R3B, CEPT1, UBE3A, SCAF11, ZNF418, DOP1A, ALG10B,
ZNF623, ZNF678, SENP6, CDK13, KMT5B, ZNF594, RBM26, DDX6, MATR3, ZNF160, KRIT1, BTAF1, GLS, PNISR, DCAF16, RP11-488L18.4, OGT, DCAF17, MFN1, USP34, SLC25A46, ZNF780A, DDX17, XPO4, TASOR,
FBXW7, HNRNPH1, THUMPD1, BRWD1, RBM27, ZNF776, CMTR2, NKTR, WDR33, VHL, ERBIN, PURB, PAXBP1, DMXL1, ANKRD13A, ZNF138, CCDC14, VN1R42P, ZBTB18, UBE2FP3, UBP1, TNKS2, RBAK, SLF2, ZNF644,
LEMD3, EPS15, THOC1, INTS6L, CREBZF, CCDC39, NEU3, C2CD5, PPP6R3, GOPC, PDS5A, MRE11, DNAJC10, NUFIP2, XPO1, PTAR1, ZNF107, SMAD4, ZKSCAN1, CARF, KDM3B, ZBTB37, NAA30, SUDS3, ZNF33A,
PCMTD1, ATP8A1, OGA, FAM111A, MTMR4, ZSCAN30, MED28, MGA, RANBP2, MBTD1, PMS2CL, ZBED5, TSC1, ZCCHC8, ZNF224, ZNF329, ZNF763, ZNF37BP, ZNF616, STAG2, RABEP1, CNTRL, ZMAT1, TRIP12, ZSCAN29,
CTD-2245F17.3, FBXO11, SFPQ, AHCTF1, MAP3K1, ATOSA, PARP15, EPM2AIP1, RNF169, CASD1, SECISBP2L, SPG11, ZDHHC21, ZNF260, ETAA1, DZIP3, ZNF181, UBR5, ZNF658, VPS54, CAND1, NAPEPLD, RESF1, MS4A14, THAP12,
VPS13C, UHRF2, RANBP6, KRR1, MARCHF1, FMR1, ZNF621, NIN, ZNF493, ATP2B1, ATM, CEP295, PMS2P3, PGBD2, C21orf140, TIA1, CLASP2, ZBTB14, MTX3, ZNF417, TOP2B, CELF1, STRBP, SETDB2, PUM2,
ANAPC1, ZNF836, PDE7A, MARCHF7, ZNF737, ZNF253, RP11-474D14.2, ANGEL2, RICTOR, TMEM65, SMARCAD1, GCFC2, ARL5A, MALT1, RUFY3, ZNF740, OMA1, RIF1, PPP1CC, AGGF1, ITSN2, CHD6, ANKIB1, ZBTB1, CEP85L,
ZNF226, TEX35, STX7, KNTC1, ZNF700, ZNF248, PWWP2A, PPWD1, SUZ12, KIDINS220, KIAA1143, AHSA2P, ATRX, ZNF529, SMG1, PHIP, CLK4, ZNF789, NOC3L, ZNF546, ZNF507, PCF11, HP1BP3, MTREX, SMC6,
MFSD8, BIRC6, SLC25A36, STK33, ICE1, MTMR1, TRIM60P18, IKZF3, BCLAF1, PAPOLA, GOLGA3, SREK1, ADNP, PKN2, TLR10, ZNF146, PHF20L1, RP11-313J2.1, STAM2, ATP11B, DIS3, ZSCAN12, ZFC3H1, ARFGEF1, ANKRD36BP2,
TTC41P, ZBTB40, PURA, SON, ZNF28, PRKD3, MTR, CDK14, MON2, ZNF525, RBM45, YES1P1, CTAGE7P, IFT80, RP1-315G1.1, KRABD5, CDH12P2, SLC68A2P, EPB41, MARK3, RIMBP3C, UBXN7, BOD1L1, THAP12P7, ARMCX5,
ZRANB2, ZDHHC23, STAG1, YTHDC1, AL354822.1, TPR, APPL1, NUP50, JADE3, ZNF480, RALGAPA1, FAM53B, RPL9P33, PCMTD2, BIRC2, MTND5P5, ZNF117, ZNF566, CGGBP1, RSRP1, RBM12B, MTMR10, PCM1, SMCHD1, ATL2
